juvenile myoclonic epilepsy 10
Rattus norvegicus, Alliance of Genome Resources disease annotations

A juvenile myoclonic epilepsy that has material basis in heterozygous mutation in ICK on chromosome 6p12.1.

Identifier: DOID:0111325
Synonyms: EJM10
Parent terms: is a juvenile myoclonic epilepsy
Evidence codes: IEA electronic annotation

Associated genes (1):
- Cilk1 (ciliogenesis associated kinase 1): implicated via orthology, IEA based on CILK1 (Hsa)
